hsa-miR-597-3p
Homo sapiens, DIANA-TarBase v9

Targets supported by HITS-CLIP (28):
- AP2S1 (adaptor related protein complex 2 subunit sigma 1)
- ARID2 (AT-rich interaction domain 2)
- CCNT2 (cyclin T2)
- COPB2 (coat protein complex I subunit beta 2)
- CSDE1 (cold shock domain containing E1)
- DESI2 (desumoylating isopeptidase 2)
- DST (dystonin)
- EIF4G2 (eukaryotic translation initiation factor 4 gamma 2)
- ELOVL5 (ELOVL fatty acid elongase 5)
- GANAB (glucosidase II alpha subunit)
- HSP90B1 (heat shock protein 90 beta family member 1)
- ITPR2 (inositol 1,4,5-trisphosphate receptor type 2)
- ITPR3 (inositol 1,4,5-trisphosphate receptor type 3)
- KIAA1671 (KIAA1671)
- KLC2 (kinesin light chain 2)
- MAPRE1 (microtubule associated protein RP/EB family member 1)
- MYOM1 (myomesin 1)
- NADSYN1 (NAD synthetase 1)
- NCAM1 (neural cell adhesion molecule 1)
- NOL4 (nucleolar protein 4)
- NPIPA9 (nuclear pore complex interacting protein family member A9)
- NRBP1 (nuclear receptor binding protein 1)
- PRMT7 (protein arginine methyltransferase 7)
- PSMC4 (proteasome 26S subunit, ATPase 4)
- RNF213 (ring finger protein 213)
- SCAF11 (SR-related CTD associated factor 11)
- TRIM33 (tripartite motif containing 33)
- VLDLR (very low density lipoprotein receptor)

Targets supported by HITS-CLIP, PAR-CLIP (1):
- PRDM2 (PR/SET domain 2)

Targets supported by PAR-CLIP (77):
AHNAK AIDA ANXA6 ARID1A ASH1L ATL2 BTAF1 CASC3 CASP1 CD164 CDC16 CDC40 DDX24 DPH1 ENSG00000258311 EP300 EXD2 FASTKD1 FBN1 FHIP2A FNDC3B FOXP1 GBF1 GNAI1 HLA-DRB1
HSP90AA1 JAK1 KHDC4 KMO KMT2E KPNA2 LATS1 LCOR LRRC59 LSM14A MAP2K7 MAPK1 MDM2 MED28 MT-ATP6 MYH7 NACC1 NXF1 OXR1 PATL1 PLPP3 POU2F1 PPTC7 PTBP3 RAPGEF2
RCC1 RMDN1 RNF126 RPN1 SCAMP2 SERPINB9 SLC16A7 SLC35A1 SLC38A2 SLC39A9 SLC6A6 SMAD2 SPTBN1 SSH2 TAF1L TET3 TOR1AIP1 TSLIG2 USF3 WASHC5 ZFP36L2 ZMYM5 ZMYND8 ZNF217 ZNF512B
ZNF669 ZNF789
